Gene list: GOMF_LONG_CHAIN_FATTY_ACYL_COA_OXIDASE_ACTIVITY
Species: Mus musculus
Database: MSigDB 2026.2.Mm, GO molecular function
Description: long-chain fatty acyl-CoA oxidase activity
Exact source: GO:0120524

Members (5):
Acaa1a, Acaa1b, Acox1, Acox2, Acox3
